Organism: Caenorhabditis elegans
Source: WormCat

Genes (30):
- apr-1 (Adenomatous polyposis coli protein;Adenomatous polyposis coli protein-related protein 1)
- axl-1 (Axin-like protein 1)
- bar-1 (Beta-catenin/armadillo-related protein 1)
- C44H4.6 (Protein kinase domain-containing protein)
- ctnb-1 (Beta-catenin-like protein 1 N-terminal domain-containing protein)
- cwn-1 (Protein Wnt-1)
- cwn-2 (Protein Wnt-2)
- daam-1 (FH2 domain-containing protein)
- dsh-1 (DiSHevelled related)
- dsh-2 (DiSHevelled related)
- egl-20 (Protein Wnt)
- frl-1 (GBD/FH3 domain-containing protein)
- gsk-3 (Glycogen synthase kinase-3)
- gskl-1 (Protein kinase domain-containing protein;Putative serine/threonine-protein kinase gskl-1)
- hmp-1 (Alpha-catenin-like protein hmp-1;Vinculin)
- hmp-2 (Armadillo/beta-catenin-like repeat protein;Beta-catenin-like protein hmp-2)
- jac-1 (Fibronectin type-III domain-containing protein;Juxtamembrane domain-associated catenin)
- K05C4.7 (Armadillo repeat-containing protein 1)
- lin-44 (Abnormal cell lineage protein 44)
- mig-14 (Protein wntless homolog)
- mig-5 (Segment polarity protein dishevelled homolog mig-5)
- mom-2 (Protein mom-2)
- mom-4 (Mitogen-activated protein kinase kinase kinase mom-4)
- prkl-1 (LIM zinc-binding domain-containing protein)
- pry-1 (Axin-like protein pry-1)
- sop-3 (Mediator complex subunit 1;Mediator of RNA polymerase II transcription subunit 1.1)
- sys-1 (Beta-catenin homolog sys-1)
- tap-1 (TGF-beta-activated kinase 1 and MAP3K7-binding protein 1)
- tes-1 (uncharacterized protein)
- wrm-1 (Armadillo repeat-containing protein wrm-1)

Category: Signaling: WNT
